EPPK1
Homo sapiens, Harmonizome dataset NURSA Protein-Protein Interactions

epiplakin 1. The protein encoded by this gene belongs to the plakin family of proteins, which play a role in the organization of cytoskeletal architecture. This family member is composed of several highly homologous plakin repeats. It may function to maintain the integrity of keratin intermediate filament networks in epithelial cells. Studies of the orthologous mouse protein suggest that it accelerates keratinocyte migration during wound healing. [provided by RefSeq, Oct 2013] (NCBI Entrez Gene Database, 83481)

Link: http://www.ncbi.nlm.nih.gov/gene/83481
Set type: interacting protein
Association: protein-protein associations by co-occurrence of proteins in complexes recovered using IP-MS
Measurement: protein complex by immuno-precipitation followed by mass spectrometry

Genes (1):
PLEC
